microRNA set: Phf20l1
Species: Mus musculus
Database: miEAA, miRTarBase mature

microRNAs (2):
mmu-miR-7b-5p mmu-miR-223-3p
